# calcium ion import across plasma membrane (GO:0098703)

Organism: Mus musculus
Source: miEAA, GO Annotations indirect mature

microRNAs (70):
mmu-miR-17-5p, mmu-miR-669l-5p, mmu-miR-669f-5p, mmu-miR-362-3p, mmu-miR-324-3p, mmu-miR-188-5p, mmu-miR-5104, mmu-miR-592-5p, mmu-miR-466k, mmu-miR-742-3p, mmu-miR-495-3p, mmu-miR-466e-3p, mmu-miR-15a-5p, mmu-miR-19b-3p, mmu-miR-669p-5p, mmu-miR-9-5p, mmu-miR-194-5p, mmu-miR-669f-3p, mmu-miR-8103, mmu-miR-466n-5p, mmu-miR-181a-5p, mmu-miR-329-3p, mmu-miR-190a-5p, mmu-miR-466d-3p, mmu-miR-466n-3p,
mmu-miR-344e-3p, mmu-miR-34b-5p, mmu-miR-3065-5p, mmu-miR-17-3p, mmu-miR-1306-5p, mmu-miR-466f-3p, mmu-miR-410-3p, mmu-miR-5101, mmu-miR-218-5p, mmu-miR-669a-5p, mmu-miR-362-5p, mmu-miR-466i-5p, mmu-miR-3071-5p, mmu-miR-467g, mmu-miR-301b-3p, mmu-miR-669m-3p, mmu-miR-297c-5p, mmu-miR-541-5p, mmu-miR-1192, mmu-miR-2136, mmu-miR-136-5p, mmu-miR-26a-5p, mmu-miR-1942, mmu-miR-669c-3p, mmu-miR-467f,
mmu-miR-543-3p, mmu-miR-153-3p, mmu-miR-764-5p, mmu-miR-544-5p, mmu-miR-466l-5p, mmu-miR-466a-3p, mmu-miR-30e-5p, mmu-let-7b-5p, mmu-miR-297a-5p, mmu-miR-3078-5p, mmu-miR-3097-5p, mmu-miR-466q, mmu-miR-7b-5p, mmu-miR-466d-5p, mmu-miR-344d-3p, mmu-miR-758-3p, mmu-miR-297b-5p, mmu-miR-297b-3p, mmu-miR-340-5p, mmu-miR-425-5p
